Organism: Homo sapiens
Source: ChEA3, Enrichr query co-occurrence library
Content: the 300 genes that most often appear with the factor in gene lists submitted for enrichment analysis

Co-occurring genes (298):
NCOA3, CDKN1A, JUN, BHLHE40, EGR1, FOS, DDIT4, PIK3R1, FOXO1, MYC, IRS2, PXDN, TXNIP, STAT3, CEBPB, CTDSP2, IGF1R, MXI1, NFKBIA, DUSP12, NR3C1, SMAD3, BTG2, ARID5B, BCL6,
HOOK2, KLF6, VEGFA, BTG1, TSC22D3, HIF1A, KLF9, SOX4, KLF4, SGK1, ETS1, FOSL2, DUSP6, PDPK1, CITED2, GLUL, ID2, ZFP36L1, EGFR, GADD45A, CCND1, HHAT, RHOB, ZFP36, NDRG1,
LRIG1, FKBP5, CDKN1B, HOOK1, IRF2BP2, ZBTB16, PTEN, AHNAK, RUNX1, AURKB, NFIL3, ATF3, PRNP, STAT1, CDK6, ZMIZ1, SLC38A2, CEBPD, JUND, NFIA, RXRA, CPEB4, ZFP36L2, TRAF3, BCL2L1,
JUNB, TCF7L2, POLR1G, NCOR2, HSPA8, CD44, NFE2L2, DLEC1, SESN1, ITM2C, MARCKS, DPYSL2, SQSTM1, UBC, ATXN1, EPAS1, THBS1, IRF1, YWHAZ, TRIB1, GADD45B, RGS2, TSC22D1, MCL1, SMAD7,
MKNK2, FOXP1, JARID2, DDR2, ACTB, GATD3, PNRC1, KLF13, TPM1, ABCA1, PBX1, BNIP3L, PTP4A3, LPIN1, NFIB, LONP1, AFF1, PDCD4, ERRFI1, TNS3, NFKB1, TOB1, VIM, MYH9, RORA,
HERPUD1, KLHL24, PKN1, NRIP1, FYN, PIGU, TNS1, BCL2, ARRDC3, ETS2, HSPB1, MAFB, ZFHX3, GNAS, HMOX1, HIPK2, CREB1, PGAP3, PLPPR3, CTNNB1, SLC2A1, HSP90AA1, BCL2L11, TGFBR2, NEDD4L,
CCND2, TNFAIP3, GNPDA1, MBNL1, HIVEP2, LMNA, KLF10, NFIX, ATP1B1, HBP1, MEF2D, NOTCH1, BRIP1, AKAP13, RERE, ARID1A, SERPINE1, HECA, SMARCA2, MEF2C, INSIG1, FGFR1, SLC7A5, CCNG2, ATF4,
FOXN3, MTCH1, CEBPA, FTH1, PFKFB3, FLNB, NFIC, CELSR1, MTSS1, GSK3B, IRS1, SP1, EP300, APP, CCN2, CHD6, MT2A, RARA, EPRS1, ABHD2, GAPDH, PRDM1, IGFBP3, TFRC, ZMYND8,
PHLDA1, FNDC3B, ANK1, MAP3K1, LDLR, CTSB, DDIT3, MEF2A, MDM2, FN1, SOX9, ENC1, IGF2R, TINAGL1, EEF1A1, C1D, ABLIM1, ACTN1, EFNA2, FEM1C, CFLAR, CXCR4, DUSP5, NAMPT, MBNL2,
TGIF1, NR4A2, ID3, PRKCSH, DUSP4, PRKCA, VCL, ASAP1, XBP1P1, EZR, NOTCH2, KLF3, BNIP3, NR4A1, CLIC4, ESR1, RREB1, RB1, CAV1, RTN4, TLE1, JAK1, IL6ST, LPP, LRRFIP1,
HSP90AB1, WNK1, DHRS3, CBLB, ZBTB20, TRIO, TIPARP, ADM, ULK1, MED13L, YPEL5, CUX1, AHR, ANXA2, TIMP3, PTP4A1, TGFBR3, PABPC1, NR1D2, PPARG, IER3, TIMP2, YY1, AGO2, NR2F2,
PRKCE, ZFAND5, PTMA, CREBBP, NAV2, SMIM29, FHL2, CXXC5, CLTC, ANK3, MYB, PLPP3, SPTBN1, ATP2B4, SDC4, CHEK2, KDM6B, PKM, TXNRD1, SERPINB8, LAMC1, KDM5B, SLC38A1

Transcription factor: FOXO3 (forkhead box O3)
